Organism: Homo sapiens
Source: miEAA, miRTarBase mature

microRNAs (8):
- hsa-miR-27a-3p
- hsa-miR-27b-3p
- hsa-miR-30a-5p
- hsa-miR-30b-5p
- hsa-miR-30c-5p
- hsa-miR-30d-5p
- hsa-miR-30e-5p
- hsa-miR-513a-5p

microRNA set: CFDP1
